Compound: PD233606
Species: Homo sapiens
Database: Probes & Drugs

Targets (4):
- ALDH1A1 (aldehyde dehydrogenase 1 family member A1): biochemical pActivity 4.75
- HPGD (15-hydroxyprostaglandin dehydrogenase): biochemical pActivity 4.6
- KDM4E (lysine demethylase 4E): biochemical pActivity 4.45
- LMNA (lamin A/C): biochemical pActivity 5.2
